Disease: intestinal atresia
Species: Rattus norvegicus
Database: Alliance of Genome Resources disease annotations
Description: Congenital obliteration of the lumen of the intestine, with the ILEUM involved in 50% of the cases and the JEJUNUM and DUODENUM following in frequency. It is the most frequent cause of INTESTINAL OBSTRUCTION in NEWBORNS. (From Stedman, 25th ed)
Identifier: DOID:10486
Synonyms: apple peel intestinal atresia; apple peel small bowel syndrome; Apple Peel Syndrome; Apple Peel Syndromes; Congenital Intestinal Atresia; Congenital Intestinal Atresias
Parent terms: is a intestinal disease; is a Digestive System Abnormalities
Child terms with annotated genes: Stromme syndrome (1); multiple intestinal atresia (1)
Evidence codes: IEA electronic annotation

Associated genes (12):
- Acta1 (actin, alpha 1, skeletal muscle): implicated via orthology, IEA based on ACT1 (Sce)
- Acta2 (actin alpha 2, smooth muscle): implicated via orthology, IEA based on ACT1 (Sce)
- Actb (actin, beta): implicated via orthology, IEA based on ACT1 (Sce)
- Actbl2 (actin, beta-like 2): implicated via orthology, IEA based on ACT1 (Sce)
- Actc1 (actin, alpha, cardiac muscle 1): implicated via orthology, IEA based on ACT1 (Sce)
- Actg1 (actin, gamma 1): implicated via orthology, IEA based on ACT1 (Sce)
- Actg1-ps4 (actin, gamma 1, pseudogene 4): implicated via orthology, IEA based on ACT1 (Sce)
- Actg1l1 (actin, gamma 1 like 1): implicated via orthology, IEA based on ACT1 (Sce)
- Actg2 (actin gamma 2, smooth muscle): implicated via orthology, IEA based on ACT1 (Sce)
- Fgf10 (fibroblast growth factor 10): implicated via orthology, IEA based on Fgf10 (Mmu)
- Fgfr2 (fibroblast growth factor receptor 2): implicated via orthology, IEA based on Fgfr2 (Mmu)
- Pi4ka (phosphatidylinositol 4-kinase alpha): implicated via orthology, IEA based on PI4KA (Hsa)

Further genes annotated to more specific terms (2):
- Ttc7a (tetratricopeptide repeat domain 7A)
- Cenpf (centromere protein F)
